Alexandromys fortis: curated Gene Ontology annotations
Source: UniProt-GOA
Evidence codes: ISS sequence or structural similarity

cis-trans isomerase activity (molecular function, GO:0016859)
- DEGS1 (Sphingolipid delta(4)-desaturase DES1): enables, ISS

retinol isomerase activity (molecular function, GO:0050251)
- DEGS1: enables, ISS

sphingolipid delta-4 desaturase activity (molecular function, GO:0042284)
- DEGS1: enables, ISS

cytoplasm (cellular component, GO:0005737)
- D0V4J5 (Histidine kinase/HSP90-like ATPase domain-containing protein): located in, ISS

endoplasmic reticulum membrane (cellular component, GO:0005789)
- DEGS1: located in, ISS

mitochondrial inner membrane (cellular component, GO:0005743)
- MT-CYB (Cytochrome b): located in, ISS

mitochondrial membrane (cellular component, GO:0031966)
- DEGS1: located in, ISS

nucleus (cellular component, GO:0005634)
- D0V4J5: located in, ISS

myelin maintenance (biological process, GO:0043217)
- DEGS1: involved in, ISS

response to antibiotic (biological process, GO:0046677)
- D0V4J5: involved in, ISS

response to cold (biological process, GO:0009409)
- D0V4J5: involved in, ISS

response to heat (biological process, GO:0009408)
- D0V4J5: involved in, ISS
